lung
Homo sapiens, Harmonizome dataset HPA Tissue Protein Expression Profiles

One of the usually paired compound saccular thoracic organs that constitute the basic respiratory organ of air-breathing vertebrates. (BRENDA Tissue and Enzyme Source Ontology, BTO_0000763)

Set type: tissue
Association: protein-tissue associations by differential expression of protein across tissues
Measurement: protein expression by immunohistochemistry

High expression (464):
FER, SCN7A, TRPM8, MYC, LMF1, TMEM187, SFTPD, SFTPB, SFTPA2, CLEC4M, STAT3, TMEM123, STAT5B, CDCA4, SFTPC, CD55, ACP5, NAPSA, CYB5R3, SFTPA1, LAMP3, MARCO, SUSD2, FCGRT, TRIM56,
OSBPL2, MFAP4, LIPN, PAG1, UBE2L6, ELMO2, PI4K2A, PRKRIP1, NSMF, VSIG4, NCEH1, CACNA2D2, ADAMTS1, CAV1, HLCS, RANBP17, MROH7, TNF, KCNK13, RHOXF2B, NUP210, BSN, CNN2, PPIA, BDH2,
FABP4, HBB, NRROS, ITIH1, GCNA, BSX, STAB1, ACAA1, TRIO, ATP6V1B2, KIT, ELK3, CD200, B2M, PLEKHO2, KIAA1549L, SLC25A24, NECTIN1, TBX4, BLK, MAP3K9, RALB, TCEANC, GPX1, BAZ1A,
ICAM1, METTL15, CLIC4, SHOC2, IL36A, INPP5B, DIP2C, STX11, CEP120, DGUOK, CIITA, AP3S1, H1-7, LSM7, GPX4, SEC14L5, PEAR1, SERPINA1, LDHB, PLBD2, COL12A1, SLC25A17, AXL, SGIP1, ALB,
LOC102724825, BRPF1, PIWIL4, ZBTB43, JOSD1, STAMBPL1, CLDN22, FOXP3, RAPGEFL1, LINC03042, SIRAL2, HCFC1, LPCAT2, CYTH3, ZNF268, TNFRSF9, BTBD10, CYTH1, CAMK4, SPMIP6, IGSF8, PPP1R1C, PHKA2, NAB1, FLNA,
ZP4, ANGPTL2, DOCK10, SLITRK6, LOXL4, JAKMIP1, HLA-DPB1, ANXA2, SEMA7A, MARCHF6, FOXA3, LRRK2, NPC2, LTB4R, ADPGK, HLA-DRA, ARHGEF1, ENTREP2, MAGEB5, CXCL11, LAMB3, MSR1, FERD3L, ZNF160, ZFP1,
B3GALT5, CEACAM21, BTBD9, B3GALT1, DNHD1, INPP5A, RGCC, KYNU, SGCZ, CCDC144NL, IL10RB, ORM2, HLA-DRB5, CAVIN1, ZSWIM8, PRRC2B, CYB561D1, DENR, NPHS1, FAM76B, FBXL22, SERPINA6, AP3S2, XYLT1, BEX4,
PI15, ZYX, RBFOX2, REX1BD, HPR, MAGEA11, GPD1, MAFF, RNF6, PRKCSH, ZNF777, RCN3, PXDN, SNX31, S100A4, SMAD5, SLC23A3, LGR4, MAS1, FOXP4, AIG1, DZIP3, RO60, FBXO11, ADAM10,
COX8C, TSPYL4, CALR, GAB3, CASP10, ITGBL1, PEAK3, CRTAP, GRIP1, SPANXB1, SPANXA1, SPANXC, SPANXD, STING1, AGER, PPFIBP1, HPF1, SHISA8, BNIP2, FGR, CACHD1, H2AX, PDPN, SCPEP1, VIM,
TMEM86B, CLRN2, SOD2, RIC8A, REXO1, PDZRN4, CCDC42, POGK, RGS19, DDX53, EMP2, CTDP1, POFUT3, C6orf15, IFNL2, ZFP90, EZH1, UBOX5, PRMT9, NPIPB11, PRDX2, FICD, PUM3, ATRIP, MRGPRX2,
PCK2, CDHR1, SMARCA1, PTER, PPP6R1, MMP14, HIP1, LRRC2, GFI1B, HBD, C11orf96, FGL2, OR1L3, RPUSD3, NPIPB4, NPIPB3, LRRC8E, CABP4, KBTBD6, HBG1, HBE1, AADACL4, MYSM1, SIGLEC1, ARL10,
TARS1, LOC101060835, KCNMB1, FCAR, MTERF4, SLC26A10P, SRR, MPP1, ABHD14A, PROKR2, CSTF1, DRG2, CCDC88A, XCR1, HLA-E, SNX10, NPIPA5, NPIPA3, NPIPA7, NPIPA1, ZNF431, ZNF430, ZNF100, SYTL5, PTPRK,
LOC100996809, AJAP1, ZNF347, PPP4R4, KCNE3, GLT8D2, TBX19, SLC39A8, ASIC4, PRR23E, NOG, PKD2, PZP, TRIM13, ADAM8, ZBTB17, SCNM1, FAM167A-AS1, HSPB8, CD300C, MYZAP, GCOM1, EFEMP1, DIRAS1, VKORC1,
TEDC2, NMB, DCHS2, HES2, LOC102725415, IQSEC2, EID1, PANK1, STOM, PANK3, TNFAIP3, ZNF699, RAB3GAP1, PYDC2, ADNP2, CLCF1, GRIN2C, RGMA, TRIP12, ZBTB1, SPRY3, THAP12, HTATIP2, NIPSNAP1, PREB,
CCL2, CFAP157, HAS1, TAPBPL, CAPG, RPL22L1, SLC30A10, CFAP36, MBOAT2, IPO13, SPOPL, MAP3K11, SLC25A22, JUN, CRHBP, NOSIP, HAPLN3, NEXN, TNFRSF18, COX16, PPIH, CNMD, PKD2L1, C1QTNF5, GPX3,
ZNF33B, ZNF33A, TGM2, CCNYL1, LPCAT1, KIF2C, MAPK1, ROCK2, MARVELD2, CNGA2, FASN, SAMHD1, EMSY, MAGEB10, ORAI3, MPL, ERMAP, STC2, BCKDHB, SDK2, CLIP1, MPPE1, TLN1, CEACAM6, KIF14,
CORO6, CD1D, HMBOX1, LRP1, NELFA, PPAN, TOM1, EFNA3, LOC101927562, PCDHB3, SSH3, HIGD1B, CWF19L2, ADAM7, CAPN15, GJD3, DMBT1, RASD2, NCCRP1, ARHGDIB, CEP19, TSPAN33, PRPF8, RAB5IF, GRK5,
ARMC6, PLEKHG6, NXPH1, CATSPERE, ADO, GDNF, TPI1, C1orf116, TSFM, EML5, EHBP1L1, OR10G3, KCNJ3, F2RL1, CPOX, C1QTNF4, CAPN10, ACBD4, POGLUT2, GALNT1, ITPRIP, SNRPD3, BORCS5, EEF1AKMT1, EVL,
AMTN, PPID, MIA2, CTAGE9, HSF1, HSD17B11, TBC1D2, SLC25A16, DOK2, GPM6B, ARL6IP4, IRF7, GLIS1, MIA

Low expression (1575):
ASMTL, CLPX, IQGAP3, CYREN, SIRT3, CHRNA7, ENTREP1, CCAR2, RPL13, H4C16, DNAAF4, GCN1, C8orf44, FSBP, PLEKHM2, AMFR, ZNF287, NDUFAF3, ECT2L, KHSRP, DNAJA2, OLA1, SURF6, PRUNE2, AHSA2P,
CRYZ, ZCWPW2, NFATC3, RSL1D1, AASDH, NAF1, HOOK3, SH2D4B, CNIH1, UBA1, ZNF839, ZNF565, PMS2, LOC101927144, SKA3, AHRR, ICA1L, TP53AIP1, SLC25A32, ZMYM2, GFOD2, ZDHHC23, PTPRD, KCNJ13, TMEM126A,
MVK, DDX42, LRRK1, ALG8, SRSF10, TUBGCP3, GBP7, PRRC2C, TBC1D22B, MROH2A, RANBP2, MIA3, CHD1L, PUSL1, TTC38, PSMB7, ST13, E2F1, TRIM40, CENPI, ADRM1, PPP2R2D, PPP2R2C, IL33R, ZNF672,
ZNF384, SENP2, ZNF512, CBLL1, TIMM13, NDUFA1, PPP1R12C, ZBTB3, TIFA, YPEL4, TSLIG3C, IQSEC1, C5orf58, TIMM10B, DGCR8, NPFFR1, ANKHD1-EIF4EBP3, ANKHD1, MAN1A2, CDCA7, PFDN6, SLC16A3, SIDT1, TTLL6, MCEE,
PROKR1, OSBPL9, DIS3, HBS1L, TPRKB, MCCD1, NASP, ZNF282, CUL4B, GOLGA7, GOLGA7B, NFS1, CCS, CCDC34, FAM53A, NBAS, FAM219A, CCNG2, TTF1, COX7C, PRTG, YPEL1, YPEL3, YPEL2, MYBBP1A,
MIB1, STARD13, PSMC5, AURKAIP1, SLC66A1LP, STRIP1, ZNF614, RASSF8, GATD1, RABAC1, EPRS1, ASTL, TMEM232, ABHD1, INO80E, RBM45, KIAA1549, HOXC5, TSR2, TBC1D8B, NDUFA7, GAR1, OAZ3, OR4C3, CNNM3,
HINT1, MRPL11, EDARADD, KLHL6, TOP1, SOX6, PFDN5, EIF2S1, TRO, UCMA, H4C3, H4C12, H4C8, CWC15, IL36R, HDLBP, ABHD18, MRAS, PARG, APAF1, SESN2, EFCAB13, SNAP29, DNAJC12, PSKH1,
GMPPB, CA7, DCTN2, MPHOSPH8, IFNLR1, DTX2, ST6GALNAC4, COG5, SMG1, GARIN5B, GFOD1, COX8A, RESP18, SMC4, TRIM4, PQBP1, SLC4A9, PPOX, TSPOAP1, HERC2, ZNHIT1, CYP4Z1, FAR2, SENP8, PCDHB7,
GDI2, RLIM, ZNF501, UNC45A, VPS37B, CROT, PBX1, SYNDIG1L, MARK2, CPD, CHD1, NXF5, UBQLN1, ZMYM4, GABRB1, LAS1L, GOLGA3, STARD9, KHDRBS3, WDR18, MCOLN1, BANF2, HSPA6, B4GALNT4, NDUFS5,
PLEKHJ1, MAOB, LYRM7, MRPL10, NDUFC1, NDUFA2, LZTS3, C9orf163, ZNF90, PDPR, PLCG1, PRDM10, GNA13, CXXC5, RHPN2, NPLOC4, RPL34, ATN1, ATXN7L2, PITX1, IL20RA, TKT, RPL12, COX4I1, ERLEC1,
KCNJ16, OSM, SIGLEC8, ITIH5, EPHB2, C21orf91, LRRC74A, NME3, DDX27, PADI3, NSMAF, ZNF234, NDUFB5, STARD3, DLEU7, HMGCLL1, FNDC11, ALK, DICER1, UQCRFS1, LRRC69, TMX4, VPS37A, LIN7C, POLR2I,
DNAJA3, BCL7A, CDPF1, SPTY2D1, SELENOM, BSDC1, PRSS48, MRRF, TAB1, ATP5PB, CANT1, KRABD1, NDUFB4, UBA5, FAT1, MATCAP1, SRRM3, PPP2R2A, NDUFC2-KCTD14, NDUFC2, KDM5D, SLIT3, HTR4, TTC19, BAG5,
CENPV, PRDM8, GARIN6, CCNB2, KIAA1755, SRSF1, SEC62, POM121L12, TMEM74, PLPPR4, ITGAV, GULP1, NRIP1, FSTL4, PLEKHM3, EIF4G3, AGO2, GORASP2, ANAPC13, AKAP19, ABCB6, HAUS6, TADA1, THAP9, CCNG1,
NLRP2, GPBP1, SUSD4, ATXN3L, SLC8A3, FKBP10, SKA1, EDIL3, SUFU, NOP53, TXNDC9, KLC2, VCL, COG1, MICALL1, SCN4B, PAX3, MRPL21, MCMBP, TUBA1A, RPL26L1, TVP23A, BMP6, IREB2, HRNR,
SAE1, PTGES2-DT, TPK1, MRPS34, SYT10, GOPC, HSBP1, EXOG, NDUFA9, TTC23, RMI1, GADD45GIP1, EMC8, SDR39U1, DCAF11, ANKRD49, PLK1, LRRC72, ENTPD8, DNA2, WRNIP1, DGKD, EIF4H, NTRK1, NDUFA5,
PIH1D2, ZNF217, RANBP9, ROCK1, DOHH, RAB22A, H2BW1, B3GNT9, URB1, TTLL11, TSR1, MTIF3, IRF2, UST, EDC3, HSBP1L1, SEPTIN7, BDH1, UBE2M, ZNF132, SRPK1, FKBP4, RALGAPB, NMT1, NDUFB3,
LINC02875, ZFP69B, VGLL4, CACYBP, TMBIM1, ST8SIA6, WAC, BLTP3A, NFIA, QSOX2, ZNF677, AHCY, ZBTB9, TOM1L2, HELZ, STK11IP, CREB3L3, OPA3, LINC01565, GATAD2B, DEPDC7, PHLPP1, CPZ, FCHO1, ESRP2,
ALKBH1, PCSK1, U2SURP, UCP1, S1PR1, ADAMTSL3, RRN3, CLEC1A, PFAS, CFAP61, AHSA1, MCM9, TELO2, SERPINB12, DCP1B, GPAT3, MTARC2, TBC1D26, TBL1XR1, OTOP3, COMMD3-BMI1, TIMM8A, TDG, FOXK2, OAZ1,
LRFN3, RMND5B, TRAIP, PSMD6, MGAT3, REPS1, MACC1, PHPT1, FNDC1, COG4, CRELD1, PLAAT5, GDI1, CTTN, TIMM9, HSPBAP1, MNMIP1, ALG12, PLSCR5, MBD2, POMGNT1, RABEP2, SWSAP1, EGR1, FLVCR1,
FAM229A, DEDD2, GLDN, SF3A3, DDB1, NME2, IRGQ, ALDH6A1, DDIT4L, ANKRD17, MIS12, FBL, AVPR1B, ATP7B, ALDH5A1, PGPEP1, TSEN54, SEL1L3, TANGO6, FAM174A, NAA80, PFKP, RBM33, PLPP2, NISCH,
DZIP1, BACH2, CES5A, OGA, UBFD1, PRRC2A, CERS5, SPACA9, TYSND1, LYSMD4, GOT2, ATP1A4, JMJD6, MORF4L1, ZNF134, ASPDH, ITGB3BP, EMC3, LEUTX, INSM2, SEPTIN9, ABCA7, H1-2, RTCB, SENP3,
AXDND1, PRMT8, KYAT3, AS3MT, DAP3, AGK, ZNF274, NIFK, MTR, EXOSC1, FXR1, GBA1, CEP76, TRIB3, HAUS4, NR1H4, SMIM23, ALKBH4, ARRDC1-AS1, RRP15, RSPH3, CCDC43, C1D, HYCC1, ZNF76,
ARMC1, BLNK, VDAC1, CEP85L, DCHS1, ZC3HAV1, ARHGEF11, NUP155, ZNF71, EIF2B5, ARHGAP21, NAA40, SMIM14, GFI1, MAK16, TATDN1, RSRC1, DNAAF1, SIRT7, TRIM32, H3-3A, HEBP2, TMEM88, TBL3, KIF25,
PPP2R5D, THUMPD1, IGF2BP2, SLX4IP, IFT54, INTS6, ODR4, PEX3, CRYBA2, EVX2, SUDS3, NCKAP1, TMEM8B, RET, ATAD3B, ATAD3A, VXN, CCDC198, OXSM, C1orf35, PDHB, UBAP2, PGBD2, MORF4L2, DNAJA4,
MOB4, TUSC1, TFG, HAT1, TPRN, PARM1, RTCA, MOB2, FAF1, SLC25A12, WDR91, MIMS2, CHP1, ADGRB3, PTPRQ, IWS1, RAET1E, ZNF778, RPS3A, MAGOH, EI24, LOC102724204, DUSP22, LAGE3, ZFR,
DUT, RPL21, NALCN, CDYL, TIMELESS, UNG, CCT6B, RNMT, SACK1H, SAXO2, PNISR, ZNF768, NRBF2, OR8S1, CFAP263, ZNF382, NKX2-2, ARK2C, ASIC2, CCDC102B, IRAK4, CCDC86, SORCS1, PABPN1L, OSER1,
SHISA5, PSMB2, FLJ32790, RNF19B, MAGOHB, ABAT, USP9X, RTL3, NSA2, CASP9, UTP25, VWA2, MT-CYB, TIMM50, GNG5, CLIP3, PINX1, BMF, CDHR4, WDFY4, NOL11, RUNDC1, HUWE1, TMEM45A, CABP5,
CASP12, USP6NL, PDF, NDRG3, CARHSP1, RALBP1, HSPE1-MOB4, KRABD2, PSMC4, BPNT2, HPRT1, TDRP, SRSF5, ARHGAP40, SLITRK2, OPTN, MYCBP, CXCL14, ZDHHC18, ICA1, ISM1, SOX4, MIR1915HG, NAXE, SCGB1D2,
ZFPL1, TIMP4, FAM228A, SOX2, SLC9A5, USPL1, DCAF13, GTPBP4, ASPA, SLC41A3, RPUSD4, TOMM70, SYCE3, MAST3, NUSAP1, TFDP1, HIKESHI, IGF2BP2-AS1, SIN3A, ZNF518B, ZNF514, SGMS2, HINT3, IGLL5, TMEM38A,
METTL21A, DAAM2, AKAP17A, RUFY2, MLXIP, PSMD12, SPAG9, PRPF40A, MYO9B, ZNF573, GAK, DCAF8L1, XAF1, AARS2, TMEM200A, MXRA8, TMEM62, TNRC6A, CFAP53, NCAM2, GLRB, CEP290, MIR4738, ENOPH1, RPL9,
NPRL3, PLXND1, DENND2C, TLK1, BCAT1, HEATR5B, IFT20, BIRC8, PYROXD1, IKZF4, ZBTB7A, RFC2, IGBP1, MOCOS, LDHAL6A, LAMB4, IBA57-DT, PTHLH, ASH2L, TMEM176B, TOB2, RPS6KA2, GPR158, CIAO3, FFAR4,
ZC3H12D, SNU13, PASK, PGAP2, BEAN1, DTX3, OIT3, ADAMTSL5, FIS1, RNF187, TRERF1, PPM1A, CLDN9, CLDN6, TMCC1, FKBP3, FAM180A, FLJ40288, EIF3M, DHX58, STARD4, PRSS40A, TPH2, PSMD1, CEP44,
CSDE1, UQCC6, LRRC59, GADL1, MMS19, GOLPH3, PAXX, UEVLD, CRAMP1, RPS7, ZMYM5, TMEM35B, MED26, CRTC3, RTP2, NSMCE4A, MICAL1, LRRC15, RNF10, GAB4, PRMT2, RFX3, PRRG3, NRSN1, POLR3C,
PDSS1, UNC93A, RPL10L, KCNS2, MRPS15, DNAJC21, FRMPD1, PCYT2, ECSIT, ASPNAT, LOC102724313, PPP2CA, RGL2, DONSON, EREG, MSH6, PLEKHA5, PLA2G10, ADAMTS20, MRPL23, CEP192, BFSP1, ZNF81, AOC1, TM2D2,
METRN, INCA1, CRACR2B, NSF, YIPF4, CAMK2G, MGME1, PLD6, HOXB3, PSMF1, DEPDC1, SMARCAL1, VDAC2, PLRG1, RIOX2, MAP7, SARS1, AREG, WDR3, RFC5, INTS10, GPRASP2, USP12, USP46, PTCH2,
RFFL, TRIM27, COPB2, MPP7, SH3TC1, REV1, YBX3, MTX1, RPL36, MTRES1, ACTMAP, TRIAP1, LRRC74B, LARP7, ZNF324B, CDCA5, PCDHB14, ZNF383, REXO1L1P, MCL1, RASEF, ZNF350, ZNF211, BHLHE23, WWOX,
RPL32, TTLL1, MFAP3L, BATF2, MGAT1, CNTF, ACTL8, ELOF1, CETN3, KLHL29, FAM120AOS, YIF1B, CEP170B, CDKAL1, NIPSNAP2, OR2M4, IKBIP, SMN1, EIF2AK1, MAGED2, SPICE1, SEC63, TMEM108, DOK7, PHF12,
IRF2BP1, LAMP5, SCN3A, COQ3, SH3RF2, MYG1, ALDH7A1, RBM12B, RER1, CLMN, INTU, CACNA1B, TCEAL7, PEX16, ZBTB45, PRRX2, SLC30A6, AKAP1, ZNF326, STRADA, TADA2B, LYAR, TPH1, SMCHD1, STARD6,
KMT5C, CEP295NL, CSRP1, CSRP2, MYOM2, AGPAT4, EMC1, NOP10, STK17B, LINC02693, SMYD4, CCDC6, ZBTB39, LRWD1, CAMK1G, GBF1, IQUB, NANP, SNAPC4, MAD1L1, PVRIG, ARMC5, USP28, CCDC15, CASP5,
CEP63, CRACD, APBA1, MRPS2, ADD2, DIABLO, LINC01558, STIP1, SF3B3, PMFBP1, DLL3, PCNA, SHH, ZBTB48, TSR3, AVEN, SCYL2, OCEL1, YBEY, IL7, NRIP3, ARID4B, TRIM58, NOMO3, CPSF3,
CACNB4, TBCB, BRCA2, RCC1, BANP, RREB1, MTG2, HSPA4, STK39, C15orf32, SYS1, RHBDL2, MMP16, DLGAP2, C11orf24, TJP2, HAGH, C19orf38, MRPL44, DNAJC8, AVL9, GRP, TBC1D24, RBM28, PI4K2B,
ZBTB37, ABL2, LDB2, NSFL1C, ZNF774, DCAF5, WASF3, SURF2, KAT5, TIMMDC1, UBC, FHIP1A, BEND4, MCOLN2, SIX2, LRRC31, ZFHX3, MIGA1, SWT1, PKHD1L1, PAQR7, KCNT2, MRPL53, CHERP, SETD7,
PDP2, SALL1, OSBPL8, RECQL4, VSIG2, GPC5, TET2, MRPS12, LZTS2, OR2K2, SLC1A4, ZNF615, PRPSAP2, TESK2, TOX4, ITGA11, GPAM, IQCK, PMPCA, TMEM17, SUPT16H, CHCHD2, XBP1, PPP3R2, PPP3R1,
CD300LD-AS1, ARHGAP20, TMEM67, CYP26B1, WDR55, PDAP1, WDR5B, RIPPLY3, SELENOP, NDUFS4, COBL, MFHAS1, ADGRG5, SNRNP27, SPATA31F1, STARD8, GCSAML, MRPS28, KCNJ2, CDON, MRPS14, STK35, TXLNG, NPY1R, COLEC11,
TRPM7, EIF3F, IQCJ, ABRAXAS2, GRIPAP1, PLA2G2A, ISLR, LPAR5, HEPN1, CFAP410, NDUFA3, LINC03040, TMEM184B, RPGR, LILRB5, API5, ACSM4, ZNF529, TMEM25, CCDC170, KLHL20, SASS6, TMEM51-AS2, L3MBTL3, MMAA,
KLHL11, TMPRSS11F, MAP2K3, IL18RAP, C6orf141, RBM27, INPP4A, FAM174C, RGS7, PSME4, MSL3, FITM1, CNR2, RAD51AP2, TGM6, KIF7, ALAS1, C18orf63, C19orf12, WFIKKN2, RPL19, CCDC186, ASAP2, HOMEZ, IDE,
RARS1, ITIH3, TUBB4B, ZNF512B, TOR3A, RASGEF1A, PLCXD2, FHIP2A, KLK13, JAK1, SEL1L, WWC3, PROZ, CNTLN, SLMAP, DBNL, FURIN, GANAB, DYRK2, GJD4, RIC8B, C10orf88, ARGLU1, DCAF4, VAMP4,
MTRF1L, TMCC3, COL5A3, TXNDC15, SMOX, TBATA, SORCS3, KCTD3, ZNF780A, ZNF780B, MEIS3, OGFOD1, SUGP2, SPIC, APEH, HSPA1B, CYTIP, IL15RA, PTRH1, NOB1, DSE, UBE4B, MIDN, NTF3, ZNF527,
ABHD13, ING5, AP1AR, OR5T1, ACOD1, C1orf50, CMSS1, CCDC157, LACTB2, WFDC5, POLE3, OAS2, LOC102723473, FAM187B, CCDC91, CHPF, KRT86, METAP1, IFFO2, WASF1, PCDHB15, ATG3, CXADR, FAHD2A, CHADL,
SUB1, ATP5PO, ZNF322, HNMT, TREML4, KRT37, H1-4, ATP6AP1L, SCG2, CCNL1, SPIRE1, CALHM5, EEIG2, CYCS, DAND5, SART3, COX6A1, PTPN20, LSM6, TBC1D20, BCL10, PGM1, HSFX2, MFNG, GTF2F1,
GPR161, SPG21, FTSJ3, GANC, RNF8, RECQL, OR51T1, GBGT1, CCDC112, SLURP1, NR1I3, EXOSC2, TRAPPC8, ITM2A, SF3B6, SRPK2, GPN3, KLF3, RRS1, RUFY1, ITM2B, MAN2A1, DHX38, MKNK2, SSTR1,
KCNJ12, YOD1, SRSF9, GPR142, WDR19, POLR1D, CMC4, MED21, WHRN, REST, SLC24A2, ADD3, CSNK1G1, SPATA31D4, FBXL14, MFSD12, NUDT16L1, IGSF1, TWF1, ADGRA3, PAICS, C19orf47, SLIRP, KIF18B, ST3GAL3,
ZNF704, SSR3, PPARD, ACOT13, TTC17, ZNF75A, BCAR1, GRHL2, LYPD6B, NAP1L3, CD2BP2, RIPK1, TERB1, ACVR2B, ZNF638, TCHH, MAPKBP1, SLC39A6, ANO10, GRM5, BZW2, SEC61B, GEM, IFT56, TRPT1,
GUCY1A1, PODNL1, SARS2, TEX35, FSTL5, EHMT2, NOAZFP, LOC100129603, ITPKC, PPP4R1, TMEFF2, PLCE1, SLC24A3, PTGR1, CHD7, ANKRD39, NUDC, DNAJB1, RPL28, KIF21A, NDEL1, LRFN2, HS6ST3, NAA60, ARK2N,
USP6, NUCLEOLIN, SHKBP1, MIR3654, TSLIG3B, DCPS, ESF1, RNF175, RPS15, PIP5K1C, NELL1, FNBP4, AKIRIN1, RGS16, CEP126, VTI1A, SEC31B, PP14571, PLXNB1, RNF26, PTPMT1, FMC1-LUC7L2, HS2ST1, HOXC8, PLEKHG5,
USP33, SGTA, NXPE2, RSKR, ARHGEF3, DALRD3, SMPD4, USP1, HADHA, ESS2, CA11, NCAPG2, GRB14, FBXO33, RETNLB, CCDC69, PAPSS1, LOC102724615, SAMD14, CBX8, NQO1, HGS, DOP1A, CFAP92, MRPS35,
POLR3K, C14orf119, PAF1, PRRT3, PIP4P1, SSBP2, ABCF2, B3GAT3, NMRAL1, ACOX2, JPH2, IQCC, C21orf58, PPP1R27, VIP, VARS1, ZPR1, ATAD2, POU6F2, GAPVD1, SLC22A7, LINC01545, PARP1, LOC100507855, NFKBIA,
ELP5, SLX9, C5orf52, ANKRD13D, PMCH, TTLL7, BCL9L, NDUFA12, IL12A, FTO, TRIB2, CIART, RABL2A, FAM9A, CCDC172, SPATA17, GTF2B, CMTM1, ZC3H14, COG8, STXBP6, DIAPH3, TIMP3, ARHGAP32, UTP4,
CBLB, ATAD1, MAPT, KDSR, PRPF4, ABCC10, SLC52A1, PCBP3, DNAH1, SAXO1, RNF7, ZXDB, ZXDA, TNFSF18, TM2D1, RBCK1, YARS2, PLEKHS1, SLC37A4, LOC100506302, IMPACT, SLC20A2, CLDN15, CFL2, ZC2HC1C,
GALNT16, MCUB, IFI44L, ZC3H7B, PANK2, C11orf68, FZD6, NUTF2, BOLA2, SYT14, CLINT1, CACNB1, KLHL26, B9D1, CSTF3, DZANK1, POU2AF2, CCT7, ZFYVE27, IST1, SOX7, ARHGEF28, DLST, KCND2, PPP1R3F,
RRP1B, LCORL, UGGT2, LILRA4, VTA1, ZFP3, ZNFX1, BROX, GLS2, NWD1, RPL23, ZBED8L, ZBED11, LURAP1, CD47, RANGRF, NOM1, PPP3CA, KRTAP23-1, SNORA63, LDLRAD3, PCDHB8, LSM5, RIN1, RAE1,
FAM114A2, RNF128, WNT8A, UAP1L1, RPF2, SYTL1, PTS, JUP, SLC6A6, KCNJ6, PPEF1, PPM1E, CHMP4B, GCC2, NR4A3, PRR29, CISD2, SHISAL2A, UNC13A, KPNA5, LYSMD3, ZNF682, UBAC2, CBLC, NQO2,
TSPAN31, SNUPN, HIVEP2, FCRL5, BHLHE40, MYO7A, BET1L, DBNDD1, NRF1, DNAJC1, NAP1L1, GPC3, KCNE5, UBE2E1, UBE2E3, ZC3H6, PLPP6, LINS1, SLC7A5, PSMD8, EIF2B3, TBC1D25, ZNF654, MPND, CFAP47
